# HIPK2

Organism: Homo sapiens
Source: miEAA, NPInter mature

microRNAs (49):
hsa-miR-101-3p, hsa-miR-103a-2-5p, hsa-miR-107, hsa-miR-128-3p, hsa-miR-129-1-3p, hsa-miR-129-2-3p, hsa-miR-136-3p, hsa-miR-137-3p, hsa-miR-144-3p, hsa-miR-149-3p, hsa-miR-15a-3p, hsa-miR-15b-3p, hsa-miR-16-1-3p, hsa-miR-183-3p, hsa-miR-195-3p, hsa-miR-216a-3p, hsa-miR-221-3p, hsa-miR-222-3p, hsa-miR-27a-3p, hsa-miR-27b-3p, hsa-miR-30a-3p, hsa-miR-30b-3p, hsa-miR-30c-1-3p, hsa-miR-30d-3p, hsa-miR-30e-3p,
hsa-miR-320a-3p, hsa-miR-320b, hsa-miR-320c, hsa-miR-320d, hsa-miR-365a-3p, hsa-miR-365b-3p, hsa-miR-3681-3p, hsa-miR-369-3p, hsa-miR-370-3p, hsa-miR-374a-3p, hsa-miR-374b-3p, hsa-miR-424-3p, hsa-miR-433-3p, hsa-miR-4429, hsa-miR-4458, hsa-miR-4500, hsa-miR-483-3p, hsa-miR-488-3p, hsa-miR-497-3p, hsa-miR-543, hsa-miR-615-3p, hsa-miR-6838-5p, hsa-miR-760, hsa-miR-98-5p
